GO term: amino acid transmembrane export from vacuole
Species: Schizosaccharomyces pombe
Database: Gene Ontology annotations
Description: The directed movement of amino acids out of the vacuole, across the vacuolar membrane.
Identifier: GO:0032974
Synonyms: amino acid efflux from vacuole; vacuolar amino acid export
Parent terms: is a amino acid transmembrane transport; is a vacuolar transmembrane transport
Child terms with annotated genes: basic amino acid transmembrane export from vacuole (3); L-lysine transmembrane export from vacuole (1); L-histidine transmembrane export from vacuole (1); L-arginine transmembrane export from vacuole (1)
Aspect: biological process
Evidence codes: IBA biological aspect of ancestor; IEA electronic annotation

Genes annotated directly (1):
- atg22 (vacuolar amino acid transmembrane transporter Atg22): involved in, IEA; IBA

Further genes annotated to more specific terms (4):
stm1, SPOM_SPAC4C5.03, SPOM_SPAC2E12.03C, avt3
